SP8 (Sp8 transcription factor)
Homo sapiens, ChEA3 tissue library, urinary

Content: genes co-expressed with the factor in samples of this tissue

Co-expressed genes (300):
GSG1L, SKOR2, STUM, REPS2, HOXC12, NOVA2, FOXF2, HMGB3, NKX2-3, TSPAN7, FOXB2, HS3ST4, OAZ2, DISP2, CLPS, CXXC4, CPA1, CPA2, PNLIP, CELA3A, CTRB2, ZFHX3, CTRB1, EGR3, RP5-1108M17.5,
ZIC5, MUM1, AMY2A, SYCN, ELOA3P, CPB1, FEZF2, RP3-354N19.3, RP11-356I18.1, GP2, RP11-208G20.3, RASGEF1C, IGHV7-81, PNLIPRP2, ASTL, OBSCN, CELA3B, RP11-98J23.1, KRT19P2, NXPE2P1, PKD1P1, THSD4, PLA2G1B, POU3F2, RP11-89C3.2,
ECM1P1, RP11-342F17.1, SNED1, SDHAP2, KDM4B, SLC7A5P2, COL16A1, MAPK9, SLC38A9, COL6A5, TNRC18P1, RNF112, PKD1, DNAH1, EML2, CELA2B, ZBTB16, RP11-295B17.6, COL25A1, ANKRD30BL, LRRC3B, HTATSF1, ZFPM2, ADAM33, ADPRHL1,
CICP14, TSNARE1, HDAC4, RP11-345E19.2, RPS3P7, PGAP1, PI16, S1PR3, SYNE1, RP11-216M21.1, EFCC1, STARD9, DNM1P47, TANC1, RP11-49K24.9, TNXB, KRT17P1, RP11-958N24.1, MCF2L, CFD, AC090625.1, UNC13C, RPL9P16, GUSBP9, SMG1P4,
NRSN1, EHMT1, KATNIP, TRPS1, OR52B5P, RYR3, BMP8B, SNRPCP4, PKHD1, IGLV2-18, PLPPR4, TRPA1, RP11-434H6.2, PHLDB3, CRISPLD2, MROH5, FTH1P26, SPTBN5, COL4A5, TAS2R41, POLR3KP1, RP11-1212A22.1, PDZRN3, AOPEP, CCDC57,
PLCB1, TRAPPC12, MTCL2, TBC1D3B, PHLPP1, H4C5, HECTD4, ATP7B, HYDIN2, RP5-1121H13.1, AP3B2, EPPK1, PRCD, ZZEF1, PRMT7, GEMIN8P3, ELOA2, RP11-17E4.1, SSPOP, KIF26B, FAM185A, GLRX5, POU5F1P5, H4C16, INSYN2A,
KRT8P19, DUSP2, OSBPL10, DNAAF9, KLC1, POU3F3, TRRAP, TUBGCP6, SAMD13, NOBOX, SHANK3, H4C4, RAB37, JMJD7-PLA2G4B, RP11-822E23.6, COL27A1, PMS2P3, ZNF236, DOCK1, SPIDR, UBR4, CDCA4P2, CACNA1G, DIP2C-AS1, DUX4L33,
H2AC6, RP11-428I12.1, C11orf96, USP17L17, RP11-313P13.4, SH3GL1P1, DUX4L18, SEMA4A, H4C11, MKRN5P, CIMAP1A, CD6, RTEL1-TNFRSF6B, H4C2, H4C8, RP1-85D24.2, H2AC21, ASAH2B, PDE4D, PLEKHG6, SEMA4D, ZNF500, LRP1, SLC13A4, CTC-507E2.2,
TMEM119, DUX4L16, GOLGA3, CLUHP11, COX5BP8, BANP, TMEM95, CELA2A, CACNA1C, RP11-172C16.5, HS3ST2, NBPF19, H4C14, AC005086.3, PRSS1, HTT, KRT17P2, HYDIN, IKBKB, CU104787.1, DNHD1, ARHGAP23P1, AC004980.7, TMEM132C, HERC1,
OLFM5P, LMBR1L, SLC35E2A, FBXO9, UTRN, PLA2G10, ITPKC, TRBJ2-2, ZMAT5, CYP2D6, GSN, SDK1, USP17L5, RP11-152F13.13, SLC22A25, ADAMTS8, H1-3, CTB-133G6.1, DUSP1, PRSS2, H2BC9, RP11-147B8.4, RP11-632K20.6, RP6-127F18.2, RP11-346C16.2,
MICA, PPP1R26P5, CTD-2369P2.10, ATP6V1G1P4, DUX4L17, AC104057.1, CTB-159G17.4, ZNF609, ELN, DUX4L19, CDK13, POM121L6P, ZNF485, RP11-795J1.2, PCDHGB3, AP000925.2, UTY, NISCH, SZT2, LARGE1, AC109344.1, PWWP2AP1, RP11-1021N1.1, SCARA5, ATP5PD,
PHB1P6, RP11-670N15.2, OR52B6, RP11-589M2.1, MAD1L1, LRP5L, H4C6, USP54, KIAA0586, RP11-161P17.2, H4C3, NUTM2G, CH507-42P11.8, BBS9, RP11-188C12.2, ARHGAP10, ITPKB, IRX1P1, H4C1, GOLGA2P9, RPP40P2, DNM1P51, NBEAL2, TARS2P1, RP11-1109M24.12
